ACSM5 (Homo sapiens): relations recorded in curated interaction databases

ACSM5 interacts with AARS2 (BioGRID) [PMID 33961781]; ACAD10 (BioGRID) [PMID 33961781]; ACSF2 (IntAct/BioGRID) [PMID 28514442, 33961781]; ACSF3 (BioGRID) [PMID 33961781]; AHNAK (IntAct/BioGRID) [PMID 30021884]; ALDH4A1 (BioGRID) [PMID 33961781]; ATPAF1 (BioGRID) [PMID 33961781]; ATPAF2 (BioGRID) [PMID 33961781]; BCKDK (BioGRID) [PMID 33961781]; CLUH (IntAct/BioGRID) [PMID 28514442, 33961781]; COQ8B (BioGRID) [PMID 33961781]; CPS1 (IntAct/BioGRID) [PMID 28514442, 33961781]; CPT2 (BioGRID) [PMID 33961781]; CRAT (BioGRID) [PMID 33961781]; CYP24A1 (BioGRID) [PMID 33961781]; DARS2 (BioGRID) [PMID 33961781]; EARS2 (BioGRID) [PMID 33961781]; EP300 (BioGRID) [PMID 21988832]; FDXR (IntAct/BioGRID) [PMID 28514442, 33961781]; GLS (BioGRID) [PMID 33961781]; HARS2 (BioGRID) [PMID 33961781]; HSPD1 (BioGRID) [PMID 33961781]; IARS2 (IntAct/BioGRID) [PMID 28514442, 33961781]; LARS2 (IntAct/BioGRID) [PMID 28514442, 33961781]; MARS2 (BioGRID) [PMID 33961781].
ACSM5 interacts with MCCC1 (IntAct/BioGRID) [PMID 28514442, 33961781]; METTL15 (BioGRID) [PMID 33961781]; MIPEP (BioGRID) [PMID 33961781]; MMUT (BioGRID) [PMID 33961781]; MTG2 (BioGRID) [PMID 33961781]; MTHFD1L (BioGRID) [PMID 33961781]; MTO1 (BioGRID) [PMID 33961781]; NARS2 (IntAct/BioGRID) [PMID 28514442, 33961781]; NDUFA2 (BioGRID) [PMID 33961781]; NLRX1 (BioGRID) [PMID 33961781]; NR2F6 (BioGRID) [PMID 33961781]; NSUN4 (BioGRID) [PMID 33961781]; NUDT19 (IntAct/BioGRID) [PMID 28514442]; PCCA (IntAct/BioGRID) [PMID 28514442, 33961781]; PCCB (BioGRID) [PMID 33961781]; PDPR (IntAct/BioGRID) [PMID 28514442, 33961781]; POLG (IntAct/BioGRID) [PMID 28514442, 33961781]; PPOX (IntAct/BioGRID) [PMID 28514442, 33961781]; PRORP (BioGRID) [PMID 33961781]; PTCD1 (BioGRID) [PMID 33961781]; RSAD1 (BioGRID) [PMID 33961781]; SARDH (BioGRID) [PMID 33961781]; SERPINA10 (BioGRID) [PMID 33961781]; TARS2 (BioGRID) [PMID 33961781]; TBRG4 (BioGRID) [PMID 33961781].
ACSM5 interacts with TMLHE (BioGRID) [PMID 33961781]; UBR4 (IntAct/BioGRID) [PMID 28514442]; VWA8 (BioGRID) [PMID 33961781]; YARS2 (BioGRID) [PMID 33961781].